Organism: Homo sapiens
Source: DisGeNET, all sources
Class: Disease or Syndrome

Score 0.3 or more (1):
- TTR (transthyretin)

Score 0.1 to 0.3 (1):
APC

Score below 0.1, mostly text-mined (72):
MUTYH GSN PTGS2 APOA1 APOE B2M CTNNB1 NPPB RBP4 AGER ALB ALDH1A3 BGN CACNA1A CALR CASP3 CLU COL11A1 CRP CTSE CYLD CYP2A7 DPYD EIF2S1 EIF2S3
EPO FAP FBN1 GPC5 GCG GLB1 IAPP IL6 IL10 KRAS LCN2 LCT MLH1 MMP9 MRC1 MSH2 MT-CO2 NUDT1 NEFL NGF NOTCH1 NTF3 SERPINA1 PLA2G2A PPP1R1A
PYY RDH5 RLBP1 ATXN1 ATXN2 SNCA TRIM21 SST VEGFA VIP MIA AXIN2 EIF2S2 PART1 GPSM2 TNMD DCLRE1B NLRP3 ARLN MFT2 MIA-RAB4B MTCO2P12

Disease: AMYLOIDOSIS, HEREDITARY, TRANSTHYRETIN-RELATED
UMLS: C2751492
